Organism: Homo sapiens
Source: DisGeNET, all sources
Class: Neoplastic Process

Score below 0.1, mostly text-mined (35):
- BCOR (BCL6 corepressor)
- EWSR1 (EWS RNA binding protein 1)
- TP53 (tumor protein p53)
- CIC (capicua transcriptional repressor)
- DUX4 (double homeobox 4)
- POU5F1 (POU class 5 homeobox 1)
- VEGFA (vascular endothelial growth factor A)
- CCNB3 (cyclin B3)
- ALK (ALK receptor tyrosine kinase)
- BRCA2 (BRCA2 DNA repair associated)
- CSF3 (colony stimulating factor 3)
- GLI1 (GLI family zinc finger 1)
- KIT (KIT proto-oncogene, receptor tyrosine kinase)
- MDM2 (MDM2 proto-oncogene)
- MGMT (O-6-methylguanine-DNA methyltransferase)
- CD99 (CD99 molecule (Xg blood group))
- MLH1 (mutL homolog 1)
- NFATC2 (nuclear factor of activated T cells 2)
- ABCB1 (ATP binding cassette subfamily B member 1)
- PIK3CA (phosphatidylinositol-4,5-bisphosphate 3-kinase catalytic subunit alpha)
- PTCH1 (patched 1)
- SMARCB1 (SWI/SNF related BAF chromatin remodeling complex subunit B1)
- SOX9 (SRY-box transcription factor 9)
- VIM (vimentin)
- DLK1 (delta like non-canonical Notch ligand 1)
- MXD4 (MAX dimerization protein 4)
- TBC1D9 (TBC1 domain family member 9)
- MGA (MAX dimerization protein MGA)
- SATB2 (SATB homeobox 2)
- EML4 (EMAP like 4)
- CD274 (CD274 molecule)
- ZBTB7A (zinc finger and BTB domain containing 7A)
- MYOCD (myocardin)
- CREBRF (CREB3 regulatory factor)
- GAEC1 (gene amplified in esophageal cancer 1)

Disease: Undifferentiated (Embryonal) Sarcoma
UMLS: C0855073
